# FOXD4L5 (forkhead box D4 like 5)

Organism: Homo sapiens
Source: ChEA3 tissue library, circulatory
Content: genes co-expressed with the factor in samples of this tissue

Co-expressed genes (300):
HMGB3P20, CFAP65, AL121578.7, RP11-436M15.1, FAM9A, DUX4L19, TRIM71, SPRR3, CT476828.20, CR2, DMRTC1, FGA, DMRTC1B, AC013439.4, FGFR3P5, RP11-93H10.1, LINGO3, PDX1, IGKV2D-24, IGKJ5, DUX4L25, TNFRSF13B, TOX3, CH17-224D4.1, SPATA31E2P,
RP11-432M8.5, RP11-814E24.1, AC079248.1, OR4A6P, PNPT1P2, RP11-361M4.1, RP11-170L3.6, RBPJL, ZNF585B, IGHD, OR5BR1P, RP5-945F2.1, IGHJ6, CTD-3187F8.6, GOLGA2P9, PPP1R26P3, MROH7, REG3A, VN1R32P, AC004019.10, VN1R53P, RP1-292L20.2, PPIAL4G, CH17-212P11.5, RP11-844G16.1,
NUPR1, NOS2P4, HLA-V, PRPS1P1, IGHV3-25, OR2H1, OR2W1, POU5F1P7, RP11-468N14.11, TRBV5-7, GABRA2, GHC-1077H7.2, KRTAP13-4, ADAP1, AC245015.1, MTND6P10, USP17L9P, GABRA1, TARM1, RP11-501H19.2, OR6C65, SBK1, PIPSL, FAM30C, C9orf152,
SIX6, CD19, CYP4F9P, HAUS8P1, OR11J2P, RP1-197J16.2, RP11-529A4.16, RP13-24G8.2, SYF2P1, VN1R104P, GRM2, RP11-404K5.2, CRNN, TRBV7-4, HLA-F, HSPE1P26, SAGE2P, CCER1, BTBD19, KCNJ6, SAGE4P, RBM47, FAM90A10, TRIM15, WDR87,
POU2AF1, USP17L22, GABRA3, IGKV1-33, RP11-529O20.2, TMCO5B, RP11-321E2.2, HMGB1P17, OR5I1, ADGRF2P, RP13-347D8.7, TRAJ45, IGKV1D-12, OR4K6P, GPRC5A, ATP5PBP4, CTD-2351A8.1, IGHV3-57, KRTAP5-6, MTND4LP20, PRAMEF15, PRAMEF26, RP11-363G10.3, RP13-644M16.4, UBQLN1P1,
TNRC18P3, TXNL1P1, BORCS8, KRT26, POU3F4, OR6N2, MTND2P11, ANTXRLP1, IGHJ3P, CFAP70, RP11-633G11.1, BANK1, RP11-598D12.5, CCDC182, MUC5B, TRAJ12, MTND1P26, AC114783.1, RP11-405F3.2, PEX12P1, RP11-249L12.1, GOLGA2, IGSF9, MUC7, LARP1BP3,
IGKV6-21, PGAM4P2, AC009237.13, AC009237.5, AC130464.1, AC151960.1, IGKV3D-25, NR1H5P, OR14C36, OR2U1P, OR51H2P, PDCL2P1, RP11-323C15.1, RP11-432M8.20, RP11-529A4.9, DUX4L18, OR6C66P, SLC12A5, IGLV6-57, DCANP1, RP11-793L10.1, ARRDC5, NANOGP10, IGKJ4, ALB,
SALL4P2, CRP, OR52E7P, MAGEB18, AC144838.2, MS4A1, PDP2, SRRM4, IFT81, KIR2DL4, CNTNAP4, SEPTIN7P2, E2F4P1, GTF2F2P2, MTCYBP11, IGHV3-73, MLECP1, RP11-578F21.4, RP5-1050K3.3, REXO1L2P, CH507-254M2.5, PRAMEF5, FRG2IP, PABPC1P6, ZNF965P,
GOT2P1, TRBV19, IGHV3-53, IGKV2-30, GOLGA6L2, NDP, PRR9, TRAV38-1, REG1A, TRGJP1, REG1B, CSH1, IGSF5, RP11-647P12.2, EDAR, TRAJ19, AC009784.4, RPL31P54, U82695.5, NMNAT1P3, RP11-368M16.7, C12orf42, RP11-80F22.8, RP11-188P8.3, RP11-702C7.2,
IGKJ2, PPM1E, AC067945.3, RP11-111A24.2, HMGN1P9, HMGN1P8, KRTAP24-1, RPL31P40, TRAV41, HOXB13, GAD2, GPC2, TRAJ39, RPL9P33, FAM90A13, IGKV1-5, EHBP1L1, TRAJ13, IGHV1-24, ZNF19, CTNNA2, TMEM78, KCNK6, CYP11B1, CNNM1,
CSMD1, TRIM53BP, TTBK1, TNR, NWD2, RP3-428A13.1, OR4H12P, OR4F15, AC005609.2, F9, KLK4, RP11-815I9.3, PLA2G2F, RP4-673D20.5, AC137527.2, TRBJ1-3, AC073143.1, ACNATP, CTC-457E21.5, ELL2P4, GAGE12H, IGLV3-30, LLNLF-191E4.2, MTCO2P7, OR11Q1P,
OR2AS2P, OR5T2, OR6D1P, OR7E160P, RP1-253B10.2, RP11-104D21.2, RP11-291C6.1, RP11-419C19.3, RP11-432M8.16, RP11-715G15.2, RP13-34L8.8, RPL23AP54, SAA3P, SPRR1A, TRGV11, CDRT15P2, RP11-642E20.2, BNIP3P2, SMG1P7, AL590235.1, CCDC13, RP11-496I2.7, UBQLN4P2, VN1R64P, OLIG1
